# Hirschsprung's disease

Organism: Homo sapiens
Source: Enrichr library Rare Diseases AutoRIF ARCHS4 Predictions
Set type: genes associated with a disease
Resource: https://amp.pharm.mssm.edu/geneshot/

Genes (200):
ABAT, ABL1, ABR, ACAP3, ADCY1, ADGRB2, ADGRL1, AGAP1, AGAP3, ANK2, AP2B1, APP, ARHGAP21, ARHGAP35, ARHGEF11, ARHGEF17, ARHGEF25, ARNT2, ASPNAT, ATN1, ATP13A2, ATP1A3, ATP9A, ATRN, ATXN7L3,
B3GAT1, B4GALNT4, B4GAT1, BACE1, BCAR1, BRSK1, BTBD2, C14orf132, CACNG7, CADM3, CADM4, CALM3, CDC42BPB, CDC42EP4, CELF3, CELSR2, CELSR3, CEP170B, CHPF, CIC, CLIP2, CLIP3, CLSTN3, CNTNAP1, CORO2B,
CSNK1E, CTIF, CTNND2, DAB2IP, DBN1, DCHS1, DCLK1, DCLK2, DCTN1, DDR1, DGCR2, DIRAS1, DKK3, DLG4, DNAJB2, DPYSL3, DVL3, DYNC1H1, DYNC1LI2, DYNLL2, ENC1, EPB41L1, FAM131B, FAM168A, FAM168B,
FAM219A, FBXL19, FMNL2, FSCN1, GABBR1, GDI1, GGT7, GNA11, GNAO1, GNB1, GNL1, GPC1, GPM6B, GPRC5B, GPRIN1, GPSM1, GTF2IP4, HS6ST1, IGSF3, IGSF8, ITM2C, KAZN, KCNQ2, KIF1A, KIF1B,
KIF3C, KLC2, LLGL1, LMTK3, LRP3, LRP4, LSS, MAP1A, MAP4, MAPK8IP1, MARCKSL1, MEGF8, MEIS3, MINK1, MLLT1, MPRIP, MTCL2, MTSS2, MYO5A, NAV2, NCAM1, NCOR2, NCS1, NDFIP1, NDRG4,
NDST1, NEO1, NFASC, NFE2L1, NLGN2, NRCAM, NRXN2, NSG2, NYAP1, OLFM2, PACS2, PAFAH1B1, PCDHGC3, PDZD4, PHLDB1, PIK3R2, PIP5K1C, PKD1, PLCG1, PLEKHG5, PLXNA1, PLXNB1, PLXNB3, PODXL2, PPFIA3,
PRRC2A, PRRC2B, PTMS, PTPRD, PTPRS, QKI, RAB6B, RAI1, RIMS3, RP5-1187M17.10, RTL6, RUSC2, SBF1, SCAF1, SCAMP5, SCARB2, SCD5, SCRN1, SDC3, SELENON, SEPTIN3, SH3PXD2B, SKI, SLC22A17, SORT1,
SPAG9, SPTAN1, SPTBN1, SPTBN2, SREBF2, SYT11, TAOK2, TBC1D16, TBC1D9B, THRA, TIMP2, TMEM132A, TMEM184B, TMEM63B, TNPO2, TRIO, TTYH3, UNC13A, USP22, VAT1, VAV2, YWHAG, ZC3H7B, ZMIZ1, ZNF358
